# Abetalipoproteinemia

Organism: Homo sapiens
Source: Harmonizome dataset HuGE Navigator Gene-Phenotype Associations
Set type: phenotype
Association: gene-phenotype associations by automated GWAS curation
Measurement: genetic association by text-mining

A hypolipoproteinemia that is characterized by an inablility to fully absorb dietary fats, cholesterol and fat-soluble vitamins, has_physical_basis_in an autosomal recessive disorder of lipid metabolism caused by mutation of the microsomal triglyceride transfer protein that catalyzes the transport of lipids (TRIGLYCERIDES; CHOLESTEROL ESTERS; PHOSPHOLIPIDS) and is required in the secretion of BETA-LIPOPROTEINS (low density lipoproteins or LDL). (Human Disease Ontology, DOID_1386)

Genes (1):
MTTP
